Glycogenosis, Type IC
Rattus norvegicus, PathWhiz, Enrichment Map gene sets

Identifier: PW121894
Note: members projected from human orthologs

Genes (15):
Slc2a13 Bpgm G6pc3 Cad Mdh2 Gapdhs Mpc1 Fbp2 Galm Eno1 Aldob Tpi1l2 Pank4 Pck2 Gpi
